hemocyte differentiation (GO:0042386)
Drosophila melanogaster, FlyEnrichr library GO Biological Process GeneRIF

Set type: genes linked to the term through PubMed papers that mention both

Genes (14):
ras, Tig, Pvr, ush, Egfr, dl, kn, yki, Graf, His2Av, hh, sd, cact, jumu
